Factor: LIN9 (lin-9 DREAM MuvB core complex component) (part 2 of 2)
Species: Homo sapiens
Database: GTRD 20.06
Method: at least one ChIP-seq meta-cluster of the factor in the promoter, -1000 to +100 bp from the transcription start site

Bound genes, continued:
TATDN2, RFT1, FAM111B, VPS28, DEDD2, CCDC142, AC211476.2, ARHGAP29-AS1, JOSD1, ORMDL2, MPZL2, HAUS3, GRHL1, ZNF621, ICE2, MSMO1, RMI1, RCBTB2, MARCHF3, TUBGCP6, TIMM21, POFUT1, SCARNA13, DHPS, BOD1,
VPS9D1, ZEB1, GABRQ, CENPH, AP2B1, DMTF1-AS1, SUPT5H, UTP4, FOXN2, PPME1, TRAF3IP2, ACSF3, GEMIN4, CLDND1, FZR1, ERBB2, TENT5C-DT, KIFC1, ZNF431, SPRY4, MCMBP, COPS3, MRAS, BMP6, ZNF747,
BTAF1, TDRKH, NEURL4, HNRNPC, ZBED11, FBXO15, RTCB, MRPL4, TBC1D10B, ENSG00000282381, ZDHHC6, NOP9, CPOX, KIF23-AS1, CSRP1-AS1, KLHL12, HIRA, ELAC2, AC087623.2, HSPA9, ISG20L2, DHX29, RBM4B, PSMG2, ZNF367,
CLEC16A, HILPDA-AS1, CPSF4, ENOX2, SPC24, GMFG, FASTK, ENSG00000260475, VRK3, NDFIP2, AC124784.1, SRSF10, AP4E1, RPAIN, ENSG00000139323, ENC1, KLLN, SACM1L, H2AC14, SMC6, KIAA1328, AC008572.1, POLR1G, SEC14L1, TUFM,
ENSG00000205464, SAP30, ZWILCH, SLC35F2, ITPRIP, SUZ12, CHAF1B, HNRNPA3, ZNF321P, DYNLT2, MRPL51, ZNF823, RMND1, CLIC1, PIN1, HCG27, B4GALT7, ZMIZ1-AS1, PPP2R5A, EEF1AKMT3, REXO5, COX7A2, DHX40, EMC4, ENSG00000231154,
LAP3, HACL2, LSM5, GTF2IP12, ST7L, EGLN2, THEM6, LONP1, MCAT, KRR1, CLK3, NADK2, FAM228B, CBLL1, SBNO1, RPL4, BAHCC1, IFI27L1, UXT, SMYD4, AC079610.1, SAP30BP, AKAP1-DT, SNAP47, GANAB,
PANX1, CWF19L2, OCIAD1, CD101-AS1, MTBP, CYP2R1, PEDS1-UBE2V1, CLTC, MIR3939, LOC124904544, USP48, TMEM41B, NUP98, PARD6A, FRA10AC1, ITPKA, GUSB, ATG16L1, PIK3R4, ENSG00000266824, GUCY1B1, AC013394.1, LOC105370532, RNF4, ATP2A1,
NUP153, ZC3H18, THAP10, CDC25C, MATR3, PEX39, CRELD1, VPS26C, FBXO34, ENSG00000261485, TMEM60, CENPC, EP300-AS1, PDS5A, H2AZ2-DT, PLSCR1, PFN4, NUDT2, HACL1, RTEL1-TNFRSF6B, POM121, SETX, ZNF708, ERGIC1, GAS2L1,
KCNMB4, ENSG00000269646, EXD3, ZNF839, STAG3L5P, IFT22, TMEM11, AKIRIN1, MBIP, FKBP2, ATM, TBC1D19, SLC41A3, SIRT1, G2E3, MTFP1, MDH1, POGZ, PIERCE1, TENT5B, ENSG00000261420, NUP88, ZNF217, BET1, ICMT-DT,
GKAP1, SNX11, SLC35F5, ENSG00000276089, ALG11, ENSG00000279212, CTPS2, ACTMAP, ENSG00000228404, NPC2, ENSG00000258465, NRDC, ZNF37BP, U47924.2, RPS20, ZNF430, ACOX3, FHIP1A-DT, TRIOBP, IQCB1, WDHD1, ANKS3, STON2, GLA, ZNF714,
MIR3181, RPPH1, TUT1, AC079305.3, REEP4, SNHG10, CCNL1, ENSG00000249898, IRF3, IPMK, H4C5, CNPY4, CNOT4, ENSG00000237945, NAGA, AC068831.6, RNF31, AK2, SH3TC1, YWHAH, CRYBG2, TMEM59, PDZD11, SUN2, ZNF441,
CENPF, HEXIM1, RTTN, ACO2, LSM14B, TRAPPC13, ENSG00000250299, HMMR, AC026202.2, CDKAL1, HMGB1, SCYL2, GUSBP1, METTL9, ENSG00000204685, GVQW3, CTPS1, JPT2, SAP130, CEP43, AKAP8, CDCA8, USP1, NANS, STXBP5-AS1,
SLC35A5, LRCH4, CHAF1A, DHRS4L2, MICALL1, PSMG3, POC5, NAT9, TRIM33, SERPINB6, KMT2C, FAF1, DNAH2, SH3GL2, AC017100.1, PRRC2A, ENSG00000226419, AL732314.6, CNBP, MIR3912, BCAS2, ZBTB14, ALKBH3, ADAM9, C20orf96,
RNASE4, FTO, WDR83, METTL25B, DPY19L4, HSPH1, SRGAP2, B9D1, ATF6, SDHAF1, GPS1, RFFL, SNORA16A, H2BC16P, POLR3B, PPIH, RAD51-AS1, EFHB, TASOR, PRDX6, CDC45, RSRC2, SGK3, MEMO1, RNPC3-DT,
ENSG00000225302, CAPZA1, NPM1, CENPBD1P, GBF1, SNX8, LUC7L2, HNRNPF, KIAA0586, RB1, XAB2, SDK1, XRRA1, FASN, YBX2, EPB41L5, HLA-A, AL162231.2, BRI3BP, XNDC1N, TMEM97, CARS2, CEP83-DT, PM20D2, JPT1,
GID8, ZNF473, MRFAP1L2, MYL11, ENSG00000273345, LHX2, GNAL, VKORC1, RBM17, NECTIN1, ZNF611, PSMC3, AC007881.3, NUMA1, ENSG00000260927, MRPL24, KIF14, SANBR, ENSG00000229666, LBHD1, ALG5, MORN3, AL138895.1, RCCD1, IRF2-DT,
CC2D1A, OSGIN2, ZFYVE21, HAUS2, PNKP, SDHAF2, ARHGEF10, RAB39A, NKAPP1, RASAL2, SPHK2, PROSER1, M6PR, H3-3A, TWIST2, SLC25A36, PTCD3, TMEM187, VIM, WIPI1, SNHG1, NALT1, CDC14A, ARL6IP1, RPL37,
PGP, ZC3H12C, C22orf39, ENSG00000282278, ACAD8, CIDECP1, SNRNP25, TIMM10, GTF2IRD1P1, SSRP1, TIGAR, H2BC15, MYL6B, ARHGEF12, KANSL2, AC007834.1, CRTC3-AS1, COA7, EIF2B1, POLR2K, COPS4, SMC3, CNP, MXI1, SLC39A11,
AURKA, NUP37, PGBD1, SYNRG, EXD2, H2AC6, ACVR1C, MRPS27, SBK1, ZBTB1, TMEM147-AS1, HACD2, COQ6, STK17A, GCLM, ENSG00000267699, CEP44, DDX51, CCNYL1, BEND3, IRAG1-AS1, AC104564.2, MAPK8IP3, C12orf60, DDX39A,
CDCA2, CHMP3, NUDCD1, CCDC18, MIR1538, FANCD2, NFXL1, ENSG00000245112, STIM2, CLSPN, BCL7B, MKKS, PRPF40A, ATL2, ENSG00000283549, PRSS16, DONSON, E2F6, RHOF, PXMP2, COPS7B, LARP4, SNHG17, VPS50, LRRC8B,
WDR62, METTL2A, ENSG00000267477, GET4, MTHFD1L, MAPK14, CEP70, IFT27, EEIG2, PIN4, ENSG00000280187, EBP, FUT8, QTRT1, SEC22C, SNAP29, H2BC17, GNAZ, GORASP2, APH1A, EIF5B, MCM2, EMC9, NTAQ1, TAF4,
RN7SL688P, TPD52, EXOC2, LAMA3, LSM6, PSTK, HSPD1, C2CD5, SRXN1, RBL1, SLC35E1, ZNF101, ZNF670, TENT5C, E2F8, SREBF1, RBMX, ENSG00000258957, AQR, MAD2L1, HTRA1, ZNF165, ANKEF1, SLC31A1, TRAPPC6A,
ENSG00000184220, PPM1B, RSAD2, RPS15, SLC71A2, CENPU, SNRPA, CNOT9, VDAC3, HMBS, ENSG00000261459, ENSG00000259115, IPO9, SP8, ENSG00000177337, CSTF3-DT, TREX1, PET100, HIST1H3B, TMEM143, CWC15, ENSG00000178636, SQLE, VCPKMT, MAP3K20,
GFM2, GATA3, E2F7, C4orf33, ZNF41, EP400, PARK7, NOTCH1, PPWD1, SREK1IP1, MED1, ENSG00000280247, SLC39A8, ALKBH6, AC135050.5, DUSP1, THAP9-AS1, GPR19, RHEBL1, WDR81, ZNF747-DT, ENSG00000223478, KANTR, SLC49A4, SHCBP1,
NUP62, ZNF273, PCCB, CATSPERD, SMARCD2, AC100835.1, FKBP15, POLR2J, HLA-F, SELENOO, LYAR, LINC01730, ECT2, COP1, GNE, MED7, EXOSC8, ZFPL1, DDX19B, ZSCAN2, MITD1, RSBN1, LOC100130612, STIL, YME1L1,
ZNF605, GINS2, EDEM1, APLP2, DYRK1A, DEPDC4, LIN54, GMPPB, KYAT1, RNF126, LINC02482, RPRD2, KBTBD6, TENT5A, SFXN5, PFKFB3, COPS8, THOP1, WRAP53, ARHGEF1, UBE2T, ENSG00000259053, ENSG00000229167, LIN9, TGFBR1,
ARHGAP33, SEC23A, RANBP1, MAPK7, RASGEF1B, SMARCE1, CFAP20DC, HDGFL2, SETD5, TSFM, NXN, CDC27, ZNF326, MNT, PRPSAP1, NTMT1, IMPDH2, CHKA, ZNF852, LOC124904890, ISCA2, GCDH, HNRNPU, MIR3143, TXNDC5,
ENSG00000254791, EIF4A2, STARD3NL, H2AC7, CSTF2T, KATNA1, SSBP4, FOXN4, GMNN, AL023803.3, MED4, CACNA1G, CTSC, STX16, CKLF, HNRNPA0, ENSG00000164053, PTGES2-DT, DTNB, SEC11C, RACGAP1, HIBADH, ENSG00000250938, WDR31, PLK4,
STRN, OAS3, RFC5, CCDC34, OIP5, AC118754.2, IFT56, SRPRA, USP12, DNAAF10, NUP133, MAGI1, SERPINI1, CHMP1B, POLR1E, GATA3-AS1, POLQ, BLOC1S5-TXNDC5, GTF3C2, C10orf88B, FAM110A, LYSMD1, PMM1, GAS1RR, GAK,
RPL18, ZNF770, ENSG00000223635, CENPP, AL392046.1, RNMT, UMPS, GPBP1, LPCAT3, THAP8, DDX24, USP3, SCARNA2, PSMD14, MMUT, ENSG00000256407, NMU, NUP155, TCEA2, DHDH, NPAT, ELP2, MIR4466, AP3S2, ETFBKMT,
ENSG00000224647, FICD, STMN3, PRR11, CDCA3, MCM5, SP4, EHBP1L1, RAD1, ANAPC15, C1orf56, CEP63, FAT1, RPLP0, PABIR3, SPINDOC, ZFHX3-AS1, EEF1AKMT2, SNX12, PPAT, ENSG00000180385, SLC12A2, SLC3A2, PPOX, SHROOM3,
TOR3A, AC005779.2, ANKRD49, TUBB4B, Z94721.1, ZNF443, RBM14, PARP2, NBR2, FAAH, STOML2, TUBGCP3, H2BC13, C3orf38, ENSG00000228065, TM2D2, SLC7A1, CLDND1-AS1, NLRP14, FZD5, TP53, CLPB, ITPR2, ALCAM, FAM222A,
SNRK, MPC1, FKBP3, UBXN2A, ENSG00000163156, RECQL5, RRAGC, U2SURP, ZDHHC12, IPO4, H2BC14, CHTOP, GET3, ORC5, EXOSC9, PLCH1, SPCS3-AS1, TJP2, PLIN5, USP22, SNAI2, HAUS5-DT, ENSG00000196295, L3MBTL2, AC010997.3,
ENSG00000255966, PIMREG, HSP90B1, ENSG00000245958, ENSG00000236519, RECQL4, LINC01775, LRAT, RBM8A, EIF4ENIF1, HAX1, C10orf143, PRIMPOL, CRLF3, TRIP11, CENPM, POLD2, CENPX, TMEM45A, RANGAP1, BAD, MBOAT2, TFAP2A, ENSG00000248101, NCAPH2,
RABL3, TK2, AAK1, PTPDC1, AGAP1, LRP4-AS1, CRAT, CHTF18, ZNF688, OSTC, ENSG00000278077, COX16, AL158835.2, LRRC8A, BFSP1, OXNAD1, UXS1, AL132857.1, UNC5B, LRRC37A3, TMEM203, ENSG00000224616, SNORD27, SPATS2, ZNRF2,
MCM6, CDCA7, TEDC1, HSD17B7P2, SLC37A2, ARL16, KATNBL1, SELENOH, LIAS, HOTAIRM1, CALM2, ZNF57, ENSG00000273184, FBXL20, DICER1-AS1, CORO7, DLGAP5, ZNF142, PDE8A, COMTD1, KPNA2, SGTA, MXD1, VPS13D, TMEM245,
RECK, STT3A, PAICS, PLEKHH3, GLOD4, RASAL2-AS1, ZNF254, IMMP1L, TRIB1, ILF2, C8orf33, LINC01126, NOL8, DNMT1, ECE1, XPO4, PITPNC1, GOLT1B, ENSG00000215158, TAF3, BUB1, ZNF230-DT, ZNF200, RELT, PRIM2,
ERCC6L, HDLBP, ENSG00000255236, FARP2, EXO1, SLC25A5, ZNF341-AS1, PUM2, RNU6ATAC, ZMYND19, DCP1A, SPC25, NRGN, ATP2A2, DIAPH1-AS1, TP53INP1, ZNF551, TIAM1, WDR11, DR1, ENSG00000269590, TIPE1, CSTF3, CHRAC1, LYPD5,
MYB, TYK2, ENSG00000261242, MARF1, C10orf88, DCTN5, DNMT3B, UBAC2, MBOAT1, CENPL, RNASEH2C, SLFN13, WDR1, YTHDF3, PTCD1, TAF9B, ATR, SRSF7, KLRG1, AC114956.1, NEMP1, FGGY, RPS19BP1, GTF2A1, TMEM107,
ATG4A, GLE1, TMEM237, FRG1, MRTFA, ANKRD28, COG1, PCNA, MEX3D, CEP152, DUS3L, LINC02453, CPB2-AS1, QPCTL, BLOC1S1, LTBP1, SEC22B, SLC41A3-AS1, MNX1, AGPAT1, MIR130AHG, PPIL4, RPS13, ZNF695, ZNF799,
GTF3C5, HSPBAP1, KIAA1586, ENSG00000272269, CETN3-AS1, THAP4, ENSG00000165121, MIIP, ERI1, ENSG00000234494, RFX5, RPS11, PIN1-DT, RFC2, FAM216A, COX10, RARS2, ZSWIM9, KLHDC4, NPHP4, HAGH, RFX3, FOXRED1, DNAJB11, ACTL6A,
AP1M1, RNF168, HAUS5, UTP23, TAF15, H2AC15, ENSG00000232104, ABHD11, LINC02259, H2BC11, LINC01315, NBPF11, SNORA78, TIMM9, NCAPG, LRRIQ1, LDHA, ENSG00000253582, RBM15, CCDC28A, RBM42, ZNF138, DEK, ENSG00000230530, ENSG00000235790,
DIP2A, LZIC, TERF1, MAP3K9, ZNF300, SPIN4, EMC3, LMX1B-DT, DIAPH1, CBFB, TTC9-DT, TBC1D5, YTHDF1, ENSG00000283143, SPAG5, ABCB6, FANCG, ZNF718, ENSG00000231840, SCML2, MEIS1, PIKFYVE, FABP5P3, PER3, SRRT,
AC120024.1, DCLRE1A, TMEM41A, CLCC1, CCNH, TDRKH-AS1, EFCAB7, ARB2A, TMEM175, MXD3, Y_RNA, ENSG00000229595, TXNL4A, CAMKK1, LOC124904154, CABLES2, FHIT, CD58, MINK1, ELF1, CEP131, IPO5, AC008115.1, LINC02288, KMT2A,
AGPAT5, TRIM59-IFT80, TULP3, RORA-AS1, CHCHD1, APBB2, AL162258.2, ENSG00000215154, TTC23, CCNO-DT, ENSG00000279230, EMC10, TBC1D15, CDC16, YBEY, TIPIN, KHDRBS1, WDR89, ENSG00000283352, CDNF, LOC100422399, TOMM7, PAN2, EDC4, HCN3,
AP5M1, TENM3, ZZZ3, ADGRL1, ANXA4, LMLN, CADM2, OTULIN-DT, CALU, AURKB, OTULIN, INTS9, DTYMK, SLC24A1, CEP192, ADPRS, PYCR3, ELF2, STK11, CDC42BPB, PURB, ATP2B1, RPAP3, SPRYD4, RFX1,
UBL7, UPF3B, MTIF2, TTK, FNTB, RB1-DT, MYEF2, PRPF4, COMMD4, TMEM79, LNP1, NHSL1, APOLD1, FMNL3, EIF2AK2, ENSG00000280530, GLG1, ENSG00000240790, KCNQ1OT1, SC5D, TRIM35, ENSG00000274430, SLC25A14, RNU6-925P, SARNP,
LOC100505942, ZNF548, ZNF92, VEPH1, GEMIN6, PPP2R3B, LSM11, ENOPH1, UHRF2, NEU1, NUCLEOLIN, ENSG00000224157, PTPN18, SP1, DZIP3, GARIN5A, SRSF11, GDAP1, H2AC13, NUBPL, ITPR3, GPANK1, PHTF2, FIGNL1, IL4I1,
LFNG, ALG10B, TARS2, CEPT1, ANP32E, ENSG00000206417, NBPF25P, AGTPBP1, DGCR8, ZC3H10, HCCS, TAF5L, NCAPG2, TELO2, PPIF, AHCYL2, SLC9D1, AC005696.1, ZBTB25, ENSG00000258017, USP39, ATG13, ZNF346, GFOD3P, KIAA1143,
UQCC2, EXOC8, METTL3, NEURL1B, DHRS7B, ENSG00000269859, AL157813.1, SMIM14, LRRC51, ACBD7, AL356488.2, CBX3, MAT2B, DICER1, SELENOK, MED27, CDAN1, ANKRD37, IFT74-AS1, LIPG, ZFP62, ALDOA, SUGT1-DT, KIF22, ZCWPW1,
ENSG00000268889, FBXO48, RNF19B, UGCG, BLM, ARHGAP19, RASL11B, SENP3, ECE2, METTL13, BUB1B, WDR6, MTURN, CEP57, ENSG00000271040, NR2C2, ZNF833P, ENSG00000266969, ACTR1A, RPUSD1, LOC101927588, C17orf75, HYKK, ZNF283, KANSL1-AS1,
TRMT5, ENSG00000196741, ENSG00000197182, ATP1B1, ENSG00000276087, MYBL1, EP400P1, FAM151B, LAMP3, CYB561A3, CYB5B, CRK, BRD8, RAD54B, PSMB3, ENSG00000274259, OLFML2B, PPIG, TFDP1, CENPE, MEGF9, LARP7, ARPP19, KIF23, PELP1-DT,
UBXN11, NEIL3, VPS33B-DT, SAMD4B, H2BC12, KIF15, FANCI, B4GALNT4, ZNF276, AC083880.1, UBR4, SECISBP2, KCTD7, LCA5, AGA, EIF4A3, GINS4, FNIP1, AC096920.1, FLAD1, RAP2B, NR6A1, ESPL1, TTC7A, SPOP,
LMO2, ACOT7, ATF2, ZBTB45, LOC105377134, BCDIN3D, NUDT6, NARS2, RTN4, HIPK1, DMAP1, MALAT1, CORO7-PAM16, SHLD3, ENSG00000235159, TMEM230, SRFBP1, ZNF331, TREX2, TMEM256, AL080276.2, ENSG00000264538, PCYOX1L, SMC5, PIK3IP1,
PINX1, TMED1, NUSAP1, PTRHD1, ALDH6A1, LMO4, EAF2, ENSG00000283515, EMSY-DT, SLC25A5-AS1, AL033528.2, HEATR5A, RBM4, BRINP2, PTK2B, DCTN3, IFT25, PIM1, ERF, AL358933.1, STAU1, AC243585.2, ZCCHC4, PKN2, RBBP5,
SERTAD3, H4C2, ENSG00000108442, ANG, MCM10, NEK2-DT, HECA, CENPQ, NUDCD2, LINC02693, TSEN15, BARD1, ADSS2, TMEM116, H2AC16, STRIP2, CDC6, TBL3, RGS9, CTCF, ENSG00000226856, UFD1-AS1, LOC101929566, ENSG00000228782, INKA2,
AP3M1, AL731577.2, CFL1, RER1, ENSG00000258446, ENSG00000203321, UHRF1, DYNLL2, FBXO43, AP2A2, TMEM138, BORA, PDE6D, TBCD, PDS5B, MRPL30, UBE2B, TIMM8A, EPG5, PPM1K-DT, HIST1H3C, FKBP5, TOMM5, PRRG2, QSER1,
FOCAD-AS1, ADGRL1-AS1, DCPH1, PGBD5, STARD6, NCAPD3, TRAP1, ODAD3, ARHGEF28, SAC3D1, SPOUT1, TADA1, NFATC2IP, TUBA1B, SPATC1L, ZDHHC24, UMAD1, TRIM11, FDFT1, MDC1, H2AX, EFNB2, RPIA, UFD1, ANAPC13,
C18orf54, SLC25A33, DNAAF8, SEMA4B, CERS6, RPUSD2, YY1, NUDT15, LMBRD2, TRMT6, PPID, PXK, ENSG00000245750, RAD9B, GGA1, USP53, PCSK4, ZNF670-ZNF695, LACTB, TST, CDS2, CBY1, CEP162, TBC1D31, TAF5,
GIN1, C19orf38, SFPQ, ECSIT, DCK, PLCL1, ENSG00000272888, GTF2A1-AS1, API5, CMC2, FBF1, MCUB, TRIM41, PGAP2, GSTCD, ENSG00000256632, ACSF2, TPM3, ZNF221, GTF3C3, PSMD7, COA4, HSPA8, FMC1, KIF11,
NOLC1, PTGES3, PWWP2A, SNRPA1-DT, ATAD2, TMEM126B, FANCL, PTPA, EIF1AX, DNAH6, MAP3K3, ZNF230, DOLPP1, POLR2M, FBXO45, ENSG00000272282, NOP58, HSCB, HSF2BP, MLEC, DBIL5P, DHFR, ERAL1, MASTL, ZSCAN16-AS1,
ENSG00000259171, ING3, ATAD5, ACTN3, PEF1, INTS12, AC134682.1, HLTF, ZNF100, ACTN4, COA1, ENSG00000228288, BTBD10, SNRPG, RNF121, ZNHIT3, SENP1, HIPK1-AS1, CDKN2D, TTC28-AS1, RBM15-AS1, RNF24, ZNF789, CHAMP1, RPL27A,
DDX10, WDR83OS, ASH2L, NUP85, ATMIN, RAD51, GINS3, AC016773.1, CPSF7, CCDC7, ENSG00000256594, CDK5R1, IER3IP1, NR4A2, HS3ST3A1, EEF1B2, TMEM129, PAK4, ZBTB4, BTD, USP13, EEF1G, C1QTNF6, CEP72, SLC25A11,
TCERG1, PIP4P1, ASF1B, PDSS1, ENSG00000261431, ENSG00000280987, SF3A2, PPP1R8, YAF2, TPGS2, C11orf58, ENSG00000233806, TCEANC2, MSANTD2-AS1, FN3KRP, DPYSL2, AC073508.3, MRPL44, RNF181, IFT140, AP001412.1, AP4B1, CTSV, SMARCA4, CEP57L1,
AC008750.5, MEX3C, PCMT1, SS18, ZNF76, SRBD1, AC145285.3, FERRY3, MED9, TUBGCP5, ENSG00000269026, LINC00240, GNMT, EBAG9, SUN1, U2SURP-AS1, ENSG00000258311, MICB, TRAPPC9, MIR22HG, DRAM2, LDLR, ZC2HC1C, ATG3, STIM2-AS1,
ZNF77, MAN2B2, SNHG31, MT2A, FMC1-LUC7L2, DDX23, CSNK2B, ENSG00000255073, CAV1, IKBIP, GLI2, LCORL, RUMY2, FKBP10, TMEM120A, TSLIG3B, SF3A3, SBDSP1, FDPS, NDOR1, AC011498.1, TIAM1-AS1, CYP51A1, TMEM11-DT, CKAP2-DT,
PRKDC, H2BC7, XIST, FANCB, CYLD, AC009309.1, KRTAP5-14P, ENSG00000260213, PAFAH2, TTI1, CCND3, EDRF1-DT, COX20, ENSG00000253603, PGK1, AL023806.1, ZNF684, MECOM, ZNF530, EEF1E1, GPR108, MSH5-SAPCD1, TRIM13, ZNF678, AP3S1,
CREM, EEF1A1P23, RBPJ, RNASEH2B, RNF114, ITPK1, ITK, DHCR24, PTPRS, TSLIG3C, PTGES2, ARHGEF7, ZNF215, ATP5MC1, CENPK, UXT-AS1, NMNAT1, MBD2, FZD6, SLC71A3P, GINS1, AAMDC, RNF44, PLAA, DCAF7,
NSUN6, SLF1, SNRPD2, DBF4B, LRRC40, SOCS4, SLC29A1, TEDC2, TNKS2, CYCS, C21orf58, PPP2R5C, PSENEN, NFIB, SLC30A6, DYNC1LI2-DT, SCARA3, TPI1P2, AC137590.2, GPHN, PIM3, RABL2B, AC127002.2, RASA2, AL138762.1,
HMGN3, HMGXB4, QSOX2, MLLT1, PPP1R13L, LIPE, CLP1, AC142472.1, RIBC1, RMDN3, AC069185.1, CABIN1, DHFR2, ENSG00000273432, DPH3, USP24, ETV1, HDAC1, CKS1B, CDC42BPA, ITFG2-AS1, AKIRIN2, NFYB, FCHO1, CIMIP5,
WASF2, ADGRE2, Telomerase-vert, PMS1, UGGT1, GABPB2, NME6, TVP23B, MIR4638, FAM135A, ACTR3B, SKA3, POLD3, NUP58, SQLE-DT, MIR638, DDX11-AS1, CSTF1, NCOA5, EFCAB11, NME1-NME2, ENSG00000279140, ENSG00000261215, ATP13A4, INAFM1,
ENSG00000273674, ZNF687, SLC39A6, HIRIP3, PIGN, DCAF15, PDXP, SNRPC, ZNF136, KNL1, SKA2, RAN, MXD4, LOC105370103, GPR3, AC073263.2, SKP2, ZNF175, TMEM165, AC087752.3, CAMK2N2, ZNF775, YWHAE, NEDD1, SELENOS,
FAM117A, RAB1A, STAT3, PPFIA3, KBTBD2, MIR2113HG, FAM222B, C2CD2L, KBTBD6-DT, INTS7, EDRF1, FOXJ3, HELQ, PIGW, LCLAT1, ARID1B, NFX1, GPR137, POLA1, SLC45A3, EMC1, SKA1, ENSG00000259522, H3C4, LINC01844,
TCP1, RPGRIP1L, TCF19, STIMATE, AAAS, FAN1, ENSG00000277460, ENSG00000267340, MIR17HG, ENSG00000266673, SMG7-AS1, CCDC138, SAPCD2, NIPBL, CWF19L1, ZNF581, FAHD1, DCXR, SEC61A1, ZBTB5, RTKN2, XTBD1, ORC3, COX17, ENSG00000141979,
SIN3A, NDC1, SCLT1, MRPL27, HYLS1, ENSG00000181222, YWHAQ, CDK5RAP2, MIR924HG, SF3B6, ACTB, SGO1, LMOD1, TTC12-DT, KIF20A, PMEL, CKLF-CMTM1, LARP4B, ENSG00000257433, PNPT1, SCRIB, CASP2, LIX1L-AS1, ENSG00000224043, CKAP2,
CKAP5, LOC105369728, JADE1, PTBP1, IPO11, SLC33A1, ZCCHC17, MRPL39, KDM5A, ISY1-RAB43, ENSG00000176912, H4C11, PARS2, MTRR, ENSG00000260018, CDK5RAP3, PTEN, EPS15, TP53BP1, MAP3K7, AP4M1, AL355297.2, FZD2, NFKBID, MRPL15,
YBX1, U2AF1L4, SNRNP48, PABIR2, KCTD9, MYO9B, TBC1D8, HNRNPL, RPA2, ZNF726, SLC19A1, ZNF732, LYRM7, EXOSC10, TMUB2, CCDC107, CDK2AP2, GPATCH11, VTI1A, RNU6-8, TAF6L, GPHRA, CEP295, ENSG00000275693, NUP42,
ATP7B, ENSG00000270673, PIH1D1, TMEM209, STAG1, MYH9, TSPAN19, ZNF33A, ZNF736, CPS1, MCOLN1, TSR2, C11orf24
